Organism: Candida dubliniensis CD36
Source: Gene Ontology annotations
Aspect: molecular function
Evidence codes: IEA electronic annotation

Genes annotated directly (2):
- CD36_41990: enables, IEA
- CD36_04030 (GPI-anchor transamidase): enables, IEA

GO term: GPI mannosyltransferase activity
Catalysis of the transfer of an alpha-D-mannosyl residue from dolichol-P-mannose to GlcN-acyl-PI bearing 0-3 mannoses during formation of the GPI precursor.
Identifier: GO:0004376
Synonyms: glycolipid mannosyl transferase activity
Parent terms: is a mannosyltransferase activity
